Transcription factor: ZNF567 (zinc finger protein 567)
Species: Homo sapiens
Database: ChEA3 tissue library, all tissues
Content: genes co-expressed with the factor in samples of this tissue

Co-expressed genes (300):
PCBD2, AP4S1, TUT4, LSM6P2, CIAPIN1P, ZNF556, CA5A, ZBTB8B, C2orf92, ZNF844, GEMIN6, CTC-281F24.3, FAM221A, UTP14C, TSLIG3C, CNKSR3, TYW5, ETF1P2, ZNF791, AC112497.1, TCF23, ZBTB8A, OBSCN-AS1, RP11-307A17.2, ZNF793,
AC074019.2, CAPS2, SLC60A2, RPS6KA5, EFCAB11, USHBP1, C1QTNF7, GTF2IRD2, RP11-820K3.3, NFRKB, SLC35E3, ZNF713, LHFPL5, ACBD7, ZNF70, OLA1P2, TM2D1, AC110926.4, NUDT3, RP11-58E21.1, PEX26, SPC25, YWHAQP5, ZNF566, GABPB2,
C17orf75, ZNF716, BCAS4, ZNF382, KCNG4, NPFFR1, ZNF430, DNAAF10, ZBTB25, MCF2L2, KCTD19, CFAP97D1, OPRD1, RP11-566K19.12, THEM4, MRPL42, C4orf36, TRIM73, ZNF850, ATP1A4, MGC2752, MTND4P30, P2RX5-TAX1BP3, ZNF726, MPLKIP,
HCAR1, PKD1L2, CHAF1B, ZNF785, ZNF814, KPNA5, TMEM213, OLA1P3, ZNF891, LMO1, ORC4, HERC2P5, AP006285.1, AP006285.2, ZNF8, NMNAT1, KLHL33, MORN3, CNOT7, HERC2P8, ZNF431, KB-1980E6.2, SAG, RP11-270M14.1, ZNF383,
ZNF788P, ZNF140, DAND5, CRX, ZNF665, SLC25A16, MTFR2, ZNF26, TMEM105, LA16C-431H6.6, CDKL5, PDE6A, FAM153CP, C15orf40, RP11-586D19.1, CEP112, CCDC38, ZNF273, SPATA21, C5AR2, CTD-2521M24.4, LDB2, PRR19, ZNF674, RP11-15G8.1,
RP11-74M13.4, CYP27C1, BNIP3P28, AMD1P4, MPV17L, TMEM192, ZNF714, DLEU1, ABC7-481722F1.1, BNIP3P37, ZNF283, ATP6V0A2, DDX50P1, MRPS17P1, RP11-2I17.1, CTD-2542C24.2, LRRC57, L2HGDH, RP5-859M6.1, SOX14, C2orf81, AKR1B10P1, UQCRHL, RP5-1000K24.2, CRPPA,
KRT42P, HSPE1P10, ASB18, HDIP1, EXOSC1, C12orf43, ADGRD2, RP11-175E9.2, CABP4, PTGES3L, ZNF506, MTPAP, HINFP, TRIM72, RP11-77H9.1, CATSPERG, OPA3, ZNF107, RP11-44D5.1, DNAJC5B, LYRM7, RP11-286N22.8, PLA2G4C, CMB9-22P13.1, PAAF1,
FBXO27, AC016712.1, AL354828.2, CATSPERB, CMC2, ZSWIM7, AC136289.1, RP5-961K14.2, FAM177A1, KIAA2012, DOCK8-AS1, ZNF829, COX18, ZNF99, PGBD4, PCDHGA8, SLC9A4, ELOCP33, TSSC2, NUGGC, METTL2B, OTUD6A, MTFMT, DDX25, CCDC32,
TBC1D8B, C1orf167, TMEM266, OR1X1P, RP11-673D15.7, INO80C, POLN, PSPN, ZIM3, GTF2H2, OPHN1, CCDC150, RP11-153I24.5, CYSLTR1, LINC02210, ZNF33B, PPP5D1P, C9orf85, MBD4, AC009967.3, RPS20P22, ZNF347, DYNC2LI1, NANOG, MIOX,
CCNB1IP1, SLC36A2, ZNF620, CNBD2, RPAIN, RP11-217O12.1, CCDC122, XPNPEP3, EIF3KP3, CCDC144NL, RP11-268I9.1, RP11-484L7.2, LRTOMT, IZUMO2, SPRYD4, ZDHHC24, RPL7AP15, PCDHB13, PTBP2, ZNF675, PCDHA10, MRPS17, F2RL3, CEP57L1, RP11-153M7.3,
PCDHA9, HELB, AC005176.2, TCEANC2, TBXA2R, RP11-229P13.2, EBPL, CYP3A43, RP11-506B6.7, SPACA6, RNFT2, RILPL1, TMEM67, TAF8, CHST12, ZNF396, RP11-551L14.4, PACRGL, RDH13, COL28A1, PNLIPP1, GLB1L3, ZNF527, ARSG, AK3P3,
AGO3, ZNF587, SLC14A2, CCNB3P1, PDE4C, TMEM116, C12orf60, ZNF90P3, AC073065.3, AS3MT, TRAPPC2, PCDHB1, DRC8, TSPAN10, IFT22, ANKS4B, PSMD10P2, PCDHA4, TMPRSS11BNL, FBXO36, ZNF615, MCM9, GPR19, MGAT4C, TLCD2
